# developmental and epileptic encephalopathy 55

Organism: Danio rerio
Source: Alliance of Genome Resources disease annotations
Evidence codes: IEA electronic annotation

A developmental and epileptic encephalopathy characterized by onset in the first weeks or months of life of refractory seizures, profoundly impaired intellectual development, absent speech, spastic quadriplegia, and dyskinetic movements that has material basis in homozygous or compound heterozygous mutation in the PIGP gene on chromosome 21q22.

Associated genes (1):
- pigp (phosphatidylinositol glycan anchor biosynthesis, class P): implicated via orthology, IEA based on PIGP (Hsa)

Identifier: DOID:0080283
Synonyms: DEE55; early infantile epileptic encephalopathy 55; EIEE55; glycosylphosphatidylinositol biosynthesis defect 14; GPIBD14; PIGP-related condition
Parent terms: is a early infantile epileptic encephalopathy; is a autosomal recessive disease; is a developmental and epileptic encephalopathy; is a Glycosylphosphatidylinositol Deficiency
